PLPPR1 (Homo sapiens): relations recorded in curated interaction databases

PLPPR1 interacts with BDNF (IntAct) [PMID 32814053]; GRN (IntAct) [PMID 32814053]; GTF2F1 (BioGRID) [PMID 26186194]; JAG2 (IntAct/BioGRID) [PMID 26186194, 28514442, 33961781]; KIF1B (IntAct) [PMID 32814053]; LEPROT (IntAct/BioGRID) [PMID 32296183]; LSG1 (IntAct/BioGRID) [PMID 26186194, 28514442]; PECAM1 (IntAct) [PMID 32814053]; PEX1 (IntAct) [PMID 32814053]; PLN (IntAct/BioGRID) [PMID 32296183]; PLPPR3 (IntAct/BioGRID) [PMID 26186194, 28514442, 33961781]; PLPPR4 (BioGRID) [PMID 33961781]; PRPS1 (IntAct) [PMID 32814053]; RAB23 (IntAct/BioGRID) [PMID 26186194, 28514442, 33961781]; RAD23A (IntAct) [PMID 32814053]; RAP1B (IntAct/BioGRID) [PMID 26186194, 28514442, 33961781]; RIOK1 (BioGRID) [PMID 26186194]; RNF166 (IntAct/BioGRID) [PMID 28514442, 33961781]; SERP1 (IntAct/BioGRID) [PMID 32296183]; SERPINH1 (IntAct) [PMID 32814053]; SLC30A2 (IntAct/BioGRID) [PMID 32296183]; STX4 (IntAct/BioGRID) [PMID 26186194, 28514442, 33961781]; STXBP3 (IntAct/BioGRID) [PMID 26186194, 28514442, 33961781]; TGFBR2 (IntAct) [PMID 32814053]; TMPPE (IntAct/BioGRID) [PMID 32296183].
PLPPR1 interacts with TNFRSF10B (BioGRID) [PMID 33961781]; TTC33 (BioGRID) [PMID 26186194]; TTK (BioGRID) [PMID 26186194]; WFS1 (IntAct) [PMID 32814053].